Organism: Mus musculus
Source: miEAA, miRWalk GO mature

microRNAs (2):
- mmu-let-7b-5p
- mmu-miR-149-5p

microRNA set: GO0033588 elongator holoenzyme complex
